Gene list: MP_ABNORMAL_MITOCHONDRIA_ENZYME_COENZYME_ACTIVITY
Species: Mus musculus
Database: MSigDB 2026.2.Mm, Mammalian Phenotype Ontology
Description: altered ability of any enzyme or their cofactors, to act as catalysts to induce chemical changes in other substances in mitochondria
Exact source: MP:0014954

Members (8):
Otud3, Gfm1, Hgsnat, Acadl, Aldh2, Pus1, Otc, AA467197
